Organism: Homo sapiens
Source: DSigDB
Evidence: PubChem bioassay activity

Targets (5):
- JAK2 (Janus kinase 2)
- PTBP1 (polypyrimidine tract binding protein 1)
- NLRP1 (NLR family pyrin domain containing 1)
- TDP1 (tyrosyl-DNA phosphodiesterase 1): Potency 14.9631 uM; Potency 16.3601 uM; Potency 18.3564 uM
- HBB (hemoglobin subunit beta): Potency 12.5893 uM

Compound: 5-Fluorouracil
